Organism: Homo sapiens
Source: Harmonizome dataset GeneRIF Biological Term Annotations
Set type: biological term
Association: gene-biological term associations from literature-supported statements describing functions of genes
Measurement: association by literature curation

Genes (54):
ACE, ADCYAP1, AMH, ANGPT2, ANOS1, ANXA5, AR, AXL, CCL2, CDH1, CDH3, CDH5, CGA, CREBBP, CRH, CTNNB1, CTNND1, CYP11B2, ESR2, FGF8, FGFR1, GHRH, GNRH1, GNRH2, GNRHR,
GSK3B, IGF1R, IGFALS, INS, JAK2, JUN, KISS1, KISS1R, LEF1, LHB, MAPK1, MAPK3, MAPK8, MET, MMP26, NPY, PDYN, PGR, POU2F1, PPP2R5D, PRKCD, PTK2B, RARA, RXRA, SOX2,
TAC1, TAC3, TACR3, VEGFA

Gene list: gnrh
